Organism: Canis lupus familiaris
Source: Gene Ontology annotations
Aspect: biological process
Evidence codes: IEA electronic annotation

Genes annotated directly (1):
- ACLY (ATP citrate lyase): involved in, IEA

Further genes annotated to more specific terms (25):
ACACA, ACACB, ACAT1, ACSL5, ACSL6, ACSS1, ACSS2, DLAT, DLD, DLST, ELOVL1, ELOVL3, ELOVL4, ELOVL5, ELOVL6, ELOVL7, GCDH, LOC119879505, MLYCD, MMUT, OGDH, PCCA, PDHA1, PDHX, PPCS

GO term: acyl-CoA biosynthetic process
The chemical reactions and pathways resulting in the formation of acyl-CoA, any derivative of coenzyme A in which the sulfhydryl group is in thiolester linkage with an acyl group.
Identifier: GO:0071616
Synonyms: acyl-CoA anabolism; acyl-CoA biosynthesis; acyl-CoA formation; acyl-CoA synthesis
Parent terms: is a acyl-CoA metabolic process; is a sulfur compound biosynthetic process; is a purine-containing compound biosynthetic process; is a nucleoside phosphate biosynthetic process
Child terms with annotated genes: acetyl-CoA biosynthetic process (11); fatty-acyl-CoA biosynthetic process (10); succinyl-CoA biosynthetic process (5); malonyl-CoA biosynthetic process (3)
